Curated Gene Ontology annotations of one organism
Evidence codes: ISS sequence or structural similarity

15-cis-phytoene synthase activity (molecular function, GO:0046905)
- PTRG_07366 (Bifunctional lycopene cyclase/phytoene synthase): enables, ISS

lycopene beta cyclase activity (molecular function, GO:0045436)
- PTRG_07366: enables, ISS

molybdopterin synthase activity (molecular function, GO:0030366)
- cnxH (Molybdopterin synthase catalytic subunit): contributes to, ISS

signal peptidase activity (molecular function, GO:0009003)
- sec11 (Signal peptidase complex catalytic subunit sec11): enables, ISS

cytosol (cellular component, GO:0005829)
- ncs2 (Cytoplasmic tRNA 2-thiolation protein 2): located in, ISS

endoplasmic reticulum membrane (cellular component, GO:0005789)
- sec11: located in, ISS

molybdopterin synthase complex (cellular component, GO:1990140)
- cnxH: part of, ISS
- cnxG (Molybdopterin synthase sulfur carrier subunit): part of, ISS

vacuolar membrane (cellular component, GO:0005774)
- PTRG_04058 (Vacuolar membrane protease): located in, ISS

Mo-molybdopterin cofactor biosynthetic process (biological process, GO:0006777)
- cnxH: involved in, ISS
- cnxG: involved in, ISS

tRNA thio-modification (biological process, GO:0034227)
- ncs2: involved in, ISS

tRNA wobble uridine modification (biological process, GO:0002098)
- ncs2: involved in, ISS

Organism: Pyrenophora tritici-repentis Pt-1C-BFP
